Organism: Rattus norvegicus
Source: Gene Ontology annotations
Aspect: molecular function
Evidence codes: IEA electronic annotation; ISO sequence orthology

Genes annotated directly (3):
- Tnfrsf22 (tumor necrosis factor receptor superfamily, member 22): enables, ISO
- Tnfsf10 (TNF superfamily member 10): enables, ISO
- Tnfrsf10b (TNF receptor superfamily member 10b): enables, IEA

GO term: TRAIL binding
Binding to TRAIL (TNF-related apoptosis inducing ligand), a member of the tumor necrosis factor ligand family that rapidly induces apoptosis in a variety of transformed cell lines.
Identifier: GO:0045569
Synonyms: Apo-2L binding
Parent terms: is a protein binding
